Disease: autosomal recessive cutis laxa type I
Species: Homo sapiens
Database: Rat Genome Database disease ontology annotations
Description: A cutis laxa characterized by wrinkled, redundant and sagging inelastic skin and severe systemic manifestations particularly in the lungs, vasculature, and gastrointestinal and genitourinary systems.
Identifier: DOID:0070144
Synonyms: autosomal recessive cutis laxa, I; autosomal recessive cutis laxa type 1
Parent terms: is a Autosomal Recessive Cutis Laxa
Child terms with annotated genes: autosomal recessive cutis laxa type ID (1); autosomal recessive cutis laxa type IB (2); autosomal recessive cutis laxa type IA (1); autosomal recessive cutis laxa type IC (1)
Evidence codes: IAGP association of genotype and phenotype

Genes annotated directly (2):
- EFEMP2 (EGF-like fibulin extracellular matrix protein 2): IAGP from ClinVar PMID:20389311; IAGP from ClinVar PMID:21563328
- FBLN5 (fibulin 5): IAGP from ClinVar PMID:16374472

Further genes annotated to more specific terms (3):
EFEMP1 GBE1 LTBP4
